neurodevelopmental disorder with poor growth and behavioral abnormalities
Mus musculus, Alliance of Genome Resources disease annotations

An autosomal recessive intellectual developmental disorder that is characterized by global developmental delay, moderately to severely impaired intellectual development, often with absent speech, and behavioral abnormalities, including hyperactivity, short attention span, and ADHD and that has material basis in homozygous or compound heterozygous mutation in the ATP9A gene on chromosome 20q13.

Identifier: DOID:0081444
Synonyms: NEDGBA
Parent terms: is a autosomal recessive intellectual developmental disorder; is a Growth Disorders
Evidence codes: IEA electronic annotation; TAS traceable author statement

Associated genes (1):
- Atp9a (ATPase, class II, type 9A): implicated via orthology, IEA based on ATP9A (Hsa) | implicated, TAS (Atp9a<em1Bcgen>) PMID:36604604
